Organism: Bos taurus
Source: Gene Ontology annotations
Aspect: molecular function
Evidence codes: IBA biological aspect of ancestor; IEA electronic annotation; ISS sequence or structural similarity

Genes annotated directly (3):
- LOC509911 (monocarboxylate transporter 1): enables, IBA
- SLC16A1 (solute carrier family 16 member 1): enables, ISS; IBA
- SLC16A3 (solute carrier family 16 member 3): enables, IEA

GO term: lactate:proton symporter activity
Enables the transfer of a solute or solutes from one side of a membrane to the other according to the reaction: lactate (out) + H+ (out) = lactate (in) + H+ (in).
Identifier: GO:0015650
Synonyms: lactate:hydrogen porter activity; lactate:hydrogen symporter activity; lactate:proton porter activity
Parent terms: is a lactate transmembrane transporter activity; is a solute:proton symporter activity; is a secondary active monocarboxylate transmembrane transporter activity
